NY
Homo sapiens, Harmonizome dataset Sanger Dependency Map Cancer Cell Line Proteomics

Link: https://cellmodelpassports.sanger.ac.uk/passports/SIDM00569
Set type: cell line
Association: gene-cell line associations by differential expression of genes across cell lines
Measurement: protein expression by mass spectrometry

Higher abundance (97):
- AFG2A (AAA ATPase AFG2A)
- AFG2B (AAA ATPase AFG2B)
- AMPD2 (adenosine monophosphate deaminase 2)
- ARHGAP29 (Rho GTPase activating protein 29)
- ARHGAP30 (Rho GTPase activating protein 30)
- ARHGAP4 (Rho GTPase activating protein 4)
- ARNT (aryl hydrocarbon receptor nuclear translocator)
- ATF7IP (activating transcription factor 7 interacting protein)
- ATP2A3 (ATPase sarcoplasmic/endoplasmic reticulum Ca2+ transporting 3)
- BANF1 (barrier to autointegration nuclear assembly factor 1)
- BAZ2A (bromodomain adjacent to zinc finger domain 2A)
- BCKDK (branched chain keto acid dehydrogenase kinase)
- C11orf68 (chromosome 11 open reading frame 68)
- CAPNS2 (calpain small subunit 2)
- CASKIN2 (CASK interacting protein 2)
- CC2D1A (coiled-coil and C2 domain containing 1A)
- CCS (copper chaperone for superoxide dismutase)
- CDH26 (cadherin 26)
- CRIPT (CXXC repeat containing interactor of PDZ3 domain)
- CSNK1D (casein kinase 1 delta)
- CUL2 (cullin 2)
- CUL4A (cullin 4A)
- DEDD2 (death effector domain containing 2)
- DHFR (dihydrofolate reductase)
- DHX16 (DEAH-box helicase 16)
- DHX36 (DEAH-box helicase 36)
- DNAJB1 (DnaJ heat shock protein family (Hsp40) member B1)
- DPH5 (diphthamide biosynthesis 5)
- EEF1A2 (eukaryotic translation elongation factor 1 alpha 2)
- EPM2AIP1 (EPM2A interacting protein 1)
- ERGIC2 (ERGIC and golgi 2)
- FAM117B (family with sequence similarity 117 member B)
- FBXO30 (F-box protein 30)
- FN3KRP (fructosamine 3 kinase related protein)
- FNDC3A (fibronectin type III domain containing 3A)
- FYTTD1 (forty-two-three domain containing 1)
- GCDH (glutaryl-CoA dehydrogenase)
- GEMIN4 (gem nuclear organelle associated protein 4)
- HNRNPUL2 (heterogeneous nuclear ribonucleoprotein U like 2)
- HS2ST1 (heparan sulfate 2-O-sulfotransferase 1)
- IFT88 (intraflagellar transport 88)
- IGFBPL1 (insulin like growth factor binding protein like 1)
- INO80B (INO80 complex subunit B)
- KDM2A (lysine demethylase 2A)
- KPNA7 (karyopherin subunit alpha 7)
- LOC105369582
- MAD2L2 (mitotic arrest deficient 2 like 2)
- MAGED2 (MAGE family member D2)
- MAZ (MYC associated zinc finger protein)
- MCAT (malonyl-CoA-acyl carrier protein transacylase)
- MED17 (mediator complex subunit 17)
- NACC1 (nucleus accumbens associated 1)
- NCK2 (NCK adaptor protein 2)
- NMNAT1 (nicotinamide nucleotide adenylyltransferase 1)
- PAGE5 (PAGE family member 5)
- PCLO (piccolo presynaptic cytomatrix protein)
- PITPNM1 (phosphatidylinositol transfer protein membrane associated 1)
- PKN2 (protein kinase N2)
- PLCB3 (phospholipase C beta 3)
- PNO1 (partner of NOB1 homolog)
- PNPLA6 (patatin like domain 6, lysophospholipase)
- PPP1R14B (protein phosphatase 1 regulatory inhibitor subunit 14B)
- PRKAA1 (protein kinase AMP-activated catalytic subunit alpha 1)
- PRKRIP1 (PRKR interacting protein 1)
- PRRC2B (proline rich coiled-coil 2B)
- QRSL1 (glutaminyl-tRNA amidotransferase subunit QRSL1)
- RAB11FIP5 (RAB11 family interacting protein 5)
- RELA (RELA proto-oncogene, NF-kB subunit)
- RIN1 (Ras and Rab interactor 1)
- RNMT (RNA guanine-7 methyltransferase)
- RRAGA (Ras related GTP binding A)
- SCFD2 (sec1 family domain containing 2)
- SEC13 (SEC13 homolog, nuclear pore and COPII component)
- SEC22B (SEC22 homolog B, vesicle trafficking protein)
- SEC23A (SEC23 homolog A, COPII component)
- SEC24C (SEC24 homolog C, COPII component)
- SEC24D (SEC24 homolog D, COPII component)
- SLC25A11 (solute carrier family 25 member 11)
- SLC30A7 (solute carrier family 30 member 7)
- SMAP1 (small ArfGAP 1)
- SMURF1 (SMAD specific E3 ubiquitin protein ligase 1)
- SRBD1 (S1 RNA binding domain 1)
- STRIP1 (striatin interacting protein 1)
- TAS2R13 (taste 2 receptor member 13)
- TMEM179B (transmembrane protein 179B)
- TOP3A (DNA topoisomerase III alpha)
- TRMT1 (tRNA methyltransferase 1)
- TSPYL1 (TSPY like 1)
- TSPYL5 (TSPY like 5)
- TTK (TTK protein kinase)
- UBE2G1 (ubiquitin conjugating enzyme E2 G1)
- UBE2Z (ubiquitin conjugating enzyme E2 Z)
- UBE3C (ubiquitin protein ligase E3C)
- WDR5 (WD repeat domain 5)
- ZFTRAF1 (zinc finger TRAF-type and ring finger containing 1)
- ZNF326 (zinc finger protein 326)
- ZNF830 (zinc finger protein 830)

Lower abundance (99):
- ACAD10 (acyl-CoA dehydrogenase family member 10)
- ACAD9 (acyl-CoA dehydrogenase family member 9)
- AFAP1 (actin filament associated protein 1)
- AFF2 (ALF transcription elongation factor 2)
- ALYREF (Aly/REF export factor)
- ANK3 (ankyrin 3)
- BLOC1S1 (biogenesis of lysosomal organelles complex 1 subunit 1)
- COMTD1 (catechol-O-methyltransferase domain containing 1)
- CXXC5 (CXXC finger protein 5)
- CYCS (cytochrome c, somatic)
- DLAT (dihydrolipoamide S-acetyltransferase)
- DPP7 (dipeptidyl peptidase 7)
- DPYD (dihydropyrimidine dehydrogenase)
- DTYMK (deoxythymidylate kinase)
- DUS2 (dihydrouridine synthase 2)
- EI24 (EI24 autophagy associated transmembrane protein)
- ERCC6 (ERCC excision repair 6, chromatin remodeling factor)
- ERLIN2 (ER lipid raft associated 2)
- FABP5 (fatty acid binding protein 5)
- FANCI (FA complementation group I)
- FBL (fibrillarin rRNA 2'-O-methyltransferase)
- FBXO11 (F-box protein 11)
- FILIP1L (filamin A interacting protein 1 like)
- GPATCH11 (G-patch domain containing 11)
- GSDME (gasdermin E)
- GTF2I (general transcription factor IIi)
- HIBCH (3-hydroxyisobutyryl-CoA hydrolase)
- HNRNPAB (heterogeneous nuclear ribonucleoprotein A/B)
- HSPD1 (heat shock protein family D (Hsp60) member 1)
- HSPE1 (heat shock protein family E (Hsp10) member 1)
- KHDRBS3 (KH RNA binding domain containing, signal transduction associated 3)
- LBR (lamin B receptor)
- LINC00428 (long independently transcribed non-coding RNA 428)
- LOC105377329 (uncharacterized LOC105377329)
- LOX (lysyl oxidase)
- MDH2 (malate dehydrogenase 2)
- MICAL1 (microtubule associated monooxygenase, calponin and LIM domain containing 1)
- MORC4 (MORC family CW-type zinc finger 4)
- MORF4L1 (mortality factor 4 like 1)
- MRPL12 (mitochondrial ribosomal protein L12)
- MRPL46 (mitochondrial ribosomal protein L46)
- MRPL55 (mitochondrial ribosomal protein L55)
- NCAPH2 (non-SMC condensin II complex subunit H2)
- NEDE (nephropathy, progressive, with deafness)
- NLE1 (notchless homolog 1)
- NOL10 (nucleolar protein 10)
- NOP10 (NOP10 ribonucleoprotein)
- NYX (nyctalopin)
- OGFOD1 (2-oxoglutarate and iron dependent oxygenase domain containing 1)
- PADI2 (peptidyl arginine deiminase 2)
- PAFAH1B3 (platelet activating factor acetylhydrolase 1b catalytic subunit 3)
- PDCD10 (programmed cell death 10)
- PDHB (pyruvate dehydrogenase E1 subunit beta)
- PLAG1 (PLAG1 zinc finger)
- PLCH1 (phospholipase C eta 1)
- POLR2F (RNA polymerase II, I and III subunit F)
- POLR2L (RNA polymerase II, I and III subunit L)
- PPDPF (pancreatic progenitor cell differentiation and proliferation factor)
- PPIC (peptidylprolyl isomerase C)
- PPP1R21 (protein phosphatase 1 regulatory subunit 21)
- PPP3CC (protein phosphatase 3 catalytic subunit gamma)
- PPT1 (palmitoyl-protein thioesterase 1)
- PTPN12 (protein tyrosine phosphatase non-receptor type 12)
- PTRH2 (peptidyl-tRNA hydrolase 2)
- RAB29 (RAB29, member RAS oncogene family)
- RBM15B (RNA binding motif protein 15B)
- RBM45 (RNA binding motif protein 45)
- RHOA (ras homolog family member A)
- RPL22L1 (ribosomal protein L22 like 1)
- RPS27A (ribosomal protein S27a)
- RRN3 (RNA polymerase I transcription factor RRN3)
- SACK1H (scaffolding CK1 anchoring protein H)
- SCAF11 (SR-related CTD associated factor 11)
- SCAF8 (SR-related CTD associated factor 8)
- SDC4 (syndecan 4)
- SHPK (sedoheptulokinase)
- SLC25A5 (solute carrier family 25 member 5)
- SLC25A6 (solute carrier family 25 member 6)
- SNRPE (small nuclear ribonucleoprotein polypeptide E)
- STARD9 (StAR related lipid transfer domain containing 9)
- STAT6 (signal transducer and activator of transcription 6)
- STEAP4 (STEAP4 metalloreductase)
- STX3 (syntaxin 3)
- SUCLA2 (succinate-CoA ligase ADP-forming subunit beta)
- TAF15 (TATA-box binding protein associated factor 15)
- THOC3 (THO complex subunit 3)
- TMED2 (transmembrane p24 trafficking protein 2)
- TMED7 (transmembrane p24 trafficking protein 7)
- TP53BP2 (tumor protein p53 binding protein 2)
- TREX1 (three prime repair exonuclease 1)
- TRO (trophinin)
- TUBA4A (tubulin alpha 4a)
- TUBGCP2 (tubulin gamma complex component 2)
- UBAC2 (UBA domain containing 2)
- WRN (WRN RecQ like helicase)
- ZCCHC9 (zinc finger CCHC-type containing 9)
- ZFAND5 (zinc finger AN1-type containing 5)
- ZNF384 (zinc finger protein 384)
- ZNF512B (zinc finger protein 512B)
